# brachydactyly type E2

Organism: Xenopus laevis
Source: Alliance of Genome Resources disease annotations
Evidence codes: IEA electronic annotation

A characterized byautosomal dominant inheritance of short stature, tooth abnormalities, and short metacarpals and metatarsals that has material basis in heterozygous mutation in the PTHLH gene on chromosome 12p.

Associated genes (2):
- pthlh.S (parathyroid hormone-like hormone S homeolog): implicated via orthology, IEA based on PTHLH (Hsa)
- pthlh.L (parathyroid hormone-like hormone L homeolog): implicated via orthology, IEA based on PTHLH (Hsa)

Identifier: DOID:0110976
Synonyms: BDE2; PTHLH-RELATED CONDITION
Parent terms: is a genetic disease; is a Congenital Foot Deformities; is a Congenital Hand Deformities; is a Growth Disorders; is a Brachydactyly, Type E
